GO Molecular Function Annotations
Organism: Homo sapiens
Source: Harmonizome
curated annotations of genes with molecular functions

double-stranded rna adenosine deaminase activity: ADAR, ZBP1
  Catalysis of the reaction: adenosine + H2O = inosine + NH3, in a double-stranded RNA molecule. (Gene Ontology, GO_0003726)
protein tyrosine kinase collagen receptor activity: DDR1, DDR2
  Combining with collagen and transmitting the signal from one side of the membrane to the other to initiate a change in cell activity by catalysis of the reaction: ATP + a protein-L-tyrosine = ADP + a protein-L-tyrosine phosphate. (Gene Ontology, GO_0038062)
secondary active monocarboxylate transmembrane transporter activity: SLC16A1, SLC16A3, SLC16A5, SLC16A7, SLC16A8
  Catalysis of the movement of a monocarboxylate, any compound containing a single carboxyl group (COOH or COO-), by uniport, symport or antiport across a membrane by a carrier-mediated mechanism. (Gene Ontology, GO_0015355)
c-c motif chemokine 21 receptor activity: CCR7
  Combining with the C-C motif chemokine 21 (CCL21) and transmitting the signal from one side of the membrane to the other to initiate a change in cell activity. (Gene Ontology, GO_0038121)
g-protein coupled bile acid receptor activity: GPBAR1
  Combining with an extracellular bile acid and transmitting the signal across the membrane by activating an associated G-protein; promotes the exchange of GDP for GTP on the alpha subunit of a heterotrimeric G-protein complex. (Gene Ontology, GO_0038182)
inositol-1,3,4,5,6-pentakisphosphate kinase activity: PPIP5K1, PPIP5K2
  Catalysis of the reaction: ATP + 1D-myo-inositol 1,3,4,5,6-pentakisphosphate = ADP + diphospho-1D-myo-inositol tetrakisphosphate. The isomeric configuration of diphospho-1D-myo-inositol tetrakisphosphate is unknown. (Gene Ontology, GO_0000827)
serine-type carboxypeptidase activity: CPD, CPVL, CTSA, PRCP, SCPEP1
  Catalysis of the hydrolysis of a peptide bond not more than three residues from the C-terminus of a polypeptide chain by a catalytic mechanism that involves a catalytic triad consisting of a serine nucleophile that is activated by a proton relay involving an acidic residue (e.g. aspartate or glutamate) and a basic residue (usually histidine). (Gene Ontology, GO_0004185)
hla-a specific inhibitory mhc class i receptor activity: LILRB1
  Combining with a MHC class I molecule of the HLA-A subclass to mediate signaling that inhibits activation of a lymphocyte. (Gene Ontology, GO_0030107)
rna polymerase ii intronic transcription regulatory region sequence-specific dna binding: HSF1, HSF2, SMYD3, ZNF350
  Interacting selectively and non-covalently with an RNA polymerase II intronic DNA sequence that regulates the transcription of the transcript it is contained within. (Gene Ontology, GO_0001162)
uracil dna n-glycosylase activity: APEX1, CCNO, SMUG1, UNG
  Catalysis of the cleavage of the N-C1' glycosidic bond between the damaged DNA base and the deoxyribose sugar, releasing a free base and leaving an apyrimidinic (AP) site. Enzymes with this activity recognize and remove uracil bases in DNA that result from the deamination of cytosine or the misincorporation of dUTP opposite an adenine. (Gene Ontology, GO_0004844)
p-p-bond-hydrolysis-driven protein transmembrane transporter activity: SEC61G, TIMM17A, TIMM17B, TIMM23, TIMM44, TOMM20
  Primary active carrier-mediated transport of a protein across a membrane, driven by the hydrolysis of the diphosphate bond of inorganic pyrophosphate, ATP, or another nucleoside triphosphate. The transport protein may or may not be transiently phosphorylated, but the substrate is not phosphorylated. (Gene Ontology, GO_0015450)
n-acetyl-beta-glucosaminyl-glycoprotein 4-beta-n-acetylgalactosaminyltransferase activity: B4GALNT3, B4GALNT4
  Catalysis of the reaction: UDP-N-acetyl-D-galactosamine + N-acetyl-beta-D-glucosaminyl group = UDP + N-acetyl-beta-D-galactosaminyl-(1->4)-N-acetyl-beta-D-glucosaminyl group. (Gene Ontology, GO_0033842)
phosphatidylinositol-3,4,5-trisphosphate 5-phosphatase activity: INPP5J, INPP5K
  Catalysis of the reaction: phosphatidylinositol-3,4,5-trisphosphate + H2O = phosphatidylinositol-3,4-bisphosphate + phosphate. (Gene Ontology, GO_0034485)
voltage-gated potassium channel activity involved in ventricular cardiac muscle cell action potential repolarization: KCNE1, KCNE2, KCNH2, KCNQ1
  Catalysis of the transmembrane transfer of a potassium ion by a voltage-gated channel through the plasma membrane of a ventricular cardiomyocyte contributing to the repolarization phase of an action potential. A voltage-gated channel is a channel whose open state is dependent on the voltage across the membrane in which it is embedded. (Gene Ontology, GO_1902282)
adenosine 3',5'-bisphosphate transmembrane transporter activity: SLC25A17, SLC25A42
  Catalysis of the transfer of adenosine 3',5'-bisphosphate from one side of a membrane to the other. (Gene Ontology, GO_0071077)
type 2 angiotensin receptor binding: AGT
  Interacting selectively and non-covalently with a type 2 angiotensin receptor. (Gene Ontology, GO_0031703)
ligase activity, forming phosphoric ester bonds: LIG1, LIG3, LIG4, RCL1, RTCA, RTCB
  Catalysis of the joining of two molecules, or two groups within a single molecule, via a phosphoric ester bond, with the concomitant hydrolysis of the diphosphate bond in ATP or a similar triphosphate. (Gene Ontology, GO_0016886)
interleukin-1 type i receptor antagonist activity: IL1RN
  Blocks the binding of interleukin-1 to interleukin-1 Type I receptors. (Gene Ontology, GO_0045352)
5'-tyrosyl-dna phosphodiesterase activity: TDP2
  Catalysis of the hydrolysis of 5'-phosphotyrosyl groups formed as covalent intermediates (in DNA backbone breakage) between DNA topoisomerase II and DNA. (Gene Ontology, GO_0070260)
s-adenosyl-l-methionine transmembrane transporter activity: SLC25A26
  Catalysis of the transfer of S-adenosylmethionine from one side of a membrane to the other. S-adenosylmethionine is S-(5'-adenosyl)-L-methionine, an important intermediate in one-carbon metabolism. (Gene Ontology, GO_0000095)
dna (cytosine-5-)-methyltransferase activity: DNMT1, DNMT3A, DNMT3B, TRDMT1
  Catalysis of the reaction: S-adenosyl-L-methionine + DNA containing cytosine = S-adenosyl-L-homocysteine + DNA containing 5-methylcytosine. (Gene Ontology, GO_0003886)
protein-arginine omega-n symmetric methyltransferase activity: PRMT5, PRMT7
  Catalysis of the addition of a second methyl group to methylated peptidyl-arginine. Methylation is on the terminal nitrogen (omega nitrogen) residue that is not already methylated, resulting in symmetrical peptidyl-N(omega),N'(omega)-dimethyled arginine residues. (Gene Ontology, GO_0035243)
protein tyrosine/threonine phosphatase activity: DUSP1, DUSP19, DUSP2, DUSP4
  Catalysis of the reactions: protein threonine phosphate + H2O = protein threonine + phosphate; and protein tyrosine phosphate + H2O = protein tyrosine + phosphate. (Gene Ontology, GO_0008330)
macrophage migration inhibitory factor binding: CD74
  Interacting selectively and non-covalently with the cytokine, macrophage migration inhibitory factor. (Gene Ontology, GO_0035718)
cadmium ion binding: MT3, NOS1, NOS3, P2RX2, SLC11A2, SLC24A2
  Interacting selectively and non-covalently with cadmium (Cd) ions. (Gene Ontology, GO_0046870)
l-glutamine:pyruvate aminotransferase activity: KYAT1
  Catalysis of the reaction: L-glutamine + pyruvate = 2-oxoglutaramate + L-alanine. (Gene Ontology, GO_0047945)
melanocortin receptor activity: MC1R, MC2R, MC3R, MC4R, MC5R, OPRM1
  Combining with melanocortin to initiate a change in cell activity. (Gene Ontology, GO_0004977)
corticotropin-releasing hormone binding: CRHBP, CRHR1
  Interacting selectively and non-covalently with corticotropin-releasing hormone, a polypeptide hormone involved in the stress response. It is released by the hypothalamus and stimulates the release of corticotropin by the anterior pituitary gland. (Gene Ontology, GO_0051424)
15-oxoprostaglandin 13-oxidase activity: PTGR1, PTGR2
  Catalysis of the reaction: (5Z)-(15S)-11-alpha-hydroxy-9,15-dioxoprostanoate + NAD(P)+ -> (5Z)-(15S)-11-alpha-hydroxy-9,15-dioxoprosta-13-enoate + NAD(P)H + H+. (Gene Ontology, GO_0047522)
long-chain-(s)-2-hydroxy-long-chain-acid oxidase activity: HAO1, HAO2
  Catalysis of the reaction: long-chain-(S)-2-hydroxy-acid + O2 = long-chain-2-oxo acid + hydrogen peroxide. Long chain refers to a chain length of 14 to 18 carbons. (Gene Ontology, GO_0052853)
